Transcription factor: MZF1 (myeloid zinc finger 1)
Species: Homo sapiens
Database: ChEA3 tissue library, adipose
Content: genes co-expressed with the factor in samples of this tissue

Co-expressed genes (300):
LENG8, SNRNP70, TUBGCP6, ZMIZ2, MAPK8IP3, NSUN5P1, INPP5E, SH2B1, TSC2, KIFC2, LRCH4, ARHGAP33, EXD3, TMEM259, TAF1C, MBD6, GIGYF1, EME2, CROCC, CDK10, TNK2, SIN3B, MED15, ENGASE, ARHGEF1,
FHIP2B, ARRDC1, INF2, GAK, NISCH, MYO15B, FAM229A, AKAP17A, CPLX1, HDAC10, APBB3, TBC1D17, MAN2C1, WASH6P, NPIPA1, NPEPL1, WASH2P, HSF4, LZTR1, PACS2, UCKL1, PNPLA2, TNS2, TYK2, PLA2G6,
MLXIPL, NOXA1, SH3GLB2, PIDD1, RHOT2, TEPSIN, XRCC3, PPP2R3B, PNKP, TNFRSF14, FLYWCH1, FAM193B, SYVN1, NPDC1, ATN1, NEIL1, CRTC1, TBCD, ZNF276, PRR14, CCDC154, PI4KAP2, HDAC6, C1orf159, JMJD7-PLA2G4B,
AC255361.1, IDUA, TAOK2, SUGP2, DNM2, GGA3, NRBP2, ATG4B, MIB2, COL18A1, MINK1, LIMS2, PPIL2, RP4-800G7.2, SAP25, INTS11, PNPLA7, MTMR9LP, EGFL8, SFSWAP, MATCAP1, MTA1, BCAM, CENPT, ZDHHC8,
MUM1, CLCN7, MAP3K6, LAMA5, ULK1, SCNN1D, DGKZ, PPT2, PRICKLE4, DOCK6, GLI4, RABL2B, INO80E, RAB11B, ABHD17A, PCED1A, CYBC1, GABBR1, EHD2, IFFO1, CSNK1E, TCF7L1, WRAP73, MED25, CORO7,
LAMB2, NELFA, TMC6, SCARF1, BAHCC1, CPSF1, HDAC7, GTPBP3, PLEKHG5, LCAT, PKD1P6, SPSB3, ABCA2, AKAP8L, MED16, ACAP3, TMEM175, LTBP3, DMPK, RGS11, ARHGAP4, KCTD13, TCF25, MAP3K11, SLC12A4,
PLXND1, PITPNM2, STPG3, ARHGEF17, RP11-274B21.3, GSDMD, PILRB, AC005077.14, MLLT6, LRP5, SETD1B, ANAPC2, PARP10, ABCA7, SRRM2, CAPN10, BICRA, COQ8B, ZNF692, HIP1R, LZTS2, MED22, QTRT1, LTBP4, REXO1,
IGSF8, CAPS, MAU2, RECQL5, FBRSL1, GRK2, ZNF783, RAD9A, FBXL6, NBEAL2, BAG6, FBXO44, SLC27A1, EXOC3, PIEZO1, RANBP3, RP11-274B21.4, KMT2B, TTLL3, RTEL1-TNFRSF6B, PML, ADAMTS10, KAT2A, DENND4B, RP11-5A19.5,
CAMTA2, CHRD, NHERF2, DVL3, SETD1A, RNF207, FCSK, SOD3, DPH1, WFS1, MED24, TMUB2, NCKAP5L, NXF1, ADCY4, ZNF316, CDK11A, TINAGL1, PER1, TELO2, POLM, WDR90, ZNF865, PIGQ, DDX11,
CIMAP1B, MYO1C, LIPE, TRIP10, EPOR, INPPL1, SORBS3, IGHMBP2, TOM1L2, SLC26A10P, DMWD, ANO8, ZFTRAF1, CTBP1, ATXN2L, RAPGEF1, ALS2CL, SOX13, EGFL7, ULK3, ARHGEF40, KIF26A, KLHDC4, SEMA3B, YJEFN3,
TMEM63A, KMT5C, ZC3H3, IRF3, ANKS3, AKT2, SRRT, CACTIN, STARD3, CHTF18, EML3, SAFB2, FLII, TCIRG1, RASIP1, ZSCAN18, PLD2, SIGIRR, DCST2, ASPSCR1, TMEM198B, EGLN2, PRR12, MRI1, CEP170B,
CDH24, FADS3, CTIF, SF3A2, CHERP, NPIPB3, TMEM94, INTS1, JAG2, VARS2, STRN4, OBSL1, LGI4, OGG1, HECTD3, ARHGAP27, ITGA7, SSBP4, CCNL2, PALM, HSPG2, SF1, DUS1L, CIC, SGSM2
